Organism: Mus musculus
Source: Mouse Genome Informatics, Mammalian Phenotype annotations of single-gene genotypes

Genes whose perturbation gives this phenotype (3):
- Cdh5 (cadherin 5): Cdh5<tm1.1Pec>/Cdh5<tm1.1Pec> PMID:10428027; Cdh5<tm1Pec>/Cdh5<tm1Pec> PMID:10428027; Cdh5<tm2Pec>/Cdh5<tm2Pec> PMID:10428027
- Dll4 (delta like canonical Notch ligand 4): Dll4<tm1Nwg>/Dll4<+> PMID:15520367
- Ephb4 (Eph receptor B4): Ephb4<tm1And>/Ephb4<tm1And> PMID:10518221

Further genes annotated to more specific terms (70):
1700067K01Rik, Acvrl1, Adamts3, Adcy9, Adm, Atg16l1, Atp11a, B9d2, Bmp10, Braf, Brd2, Cbx6, Ccm2, Cd2bp2, Celf4, Cert1, Chst11, Chtop, Cmip, Cog6, Coro1c, Crim1, Cxadr, D930028M14Rik, Dh,
Efnb2, Elp1, Flt4, Furin, Gli3, Gm5544, H13, Hacd2, Hdac7, Hspb7, Hspg2, Kctd10, Ltap1, Morc2a, Mrtfb, Mycn, Myo18b, Nr2f2, Nxn, Pam, Pdzk1, Pik3ca, Pip5k1c, Polb, Prmt7,
Prrc2b, Psph, Ptprb, Rala, Rbpj, Rpgrip1l, Setd5, Sh3pxd2a, Slc25a20, Tbx18, Tcf7l2, Tll1, Traf6, Trim45, Trp53bp2, Vegfa, Wasf2, Wnk1, Xpnpep1, Zmynd11

Phenotype: abnormal vein development
anomaly in the process of forming the blood vessels that carry blood to the heart
Identifier: MP:0003411
Parent terms: is a abnormal angiogenesis; is a abnormal vein morphology
Child terms with annotated genes: abnormal cardinal vein morphology (29); abnormal vitelline vein morphology (34); abnormal umbilical vein morphology (20)
